# Hearing Loss, Extreme

Organism: Homo sapiens
Source: DisGeNET, all sources
Class: Sign or Symptom

Score 0.3 or more (20):
JAG1, AK2, BDNF, CACNA1D, GJB2, GJB3, SMAD4, MITF, NR4A2, PAX3, POLD1, CDC14A, OTOF, CLDN14, PCDH15, ESPN, SERAC1, TMTC2, SLC26A5, PJVK

UMLS: C0086395
